Relations of Homo sapiens EIF3CL in curated interaction databases, through Pathway Commons

EIF3CL interacts with ADARB1 (BioGRID) [PMID 32433965]; ANLN (BioGRID) [PMID 31586073]; APPL1 (IntAct/BioGRID) [PMID 27173435]; ATG13 (BioGRID) [PMID 35271311]; BAP1 (BioGRID) [PMID 35446349]; BCAR1 (BioGRID) [PMID 33001583]; BIRC3 (BioGRID) [PMID 30948266]; BMI1 (IntAct/BioGRID) [PMID 34316702]; BRD3 (BioGRID) [PMID 30554943]; CAPRIN1 (BioGRID) [PMID 35271311]; CD81 (BioGRID) [PMID 23463506]; CDC42 (BioGRID) [PMID 31871319]; CDK11A (BioGRID) [PMID 36736316]; CDK11B (BioGRID) [PMID 36736316]; CIT (BioGRID) [PMID 31586073]; CKAP4 (BioGRID) [PMID 34079125]; CLTA (IntAct/BioGRID) [PMID 27173435]; CLTB (IntAct/BioGRID) [PMID 27173435]; CSNK2A1 (BioGRID) [PMID 36736316]; CSNK2A2 (BioGRID) [PMID 36736316]; CSNK2A3 (BioGRID) [PMID 36736316]; CTCF (BioGRID) [PMID 35271311]; CUL3 (BioGRID) [PMID 21145461, 35563538]; DDRGK1 (BioGRID) [PMID 32807901]; DDX6 (BioGRID) [PMID 35271311].
EIF3CL interacts with DHFR2 (BioGRID) [PMID 34079125]; DYNC1I2 (BioGRID) [PMID 22863883]; ECT2 (BioGRID) [PMID 31586073]; EIF2S3 (BioGRID) [PMID 35271311]; EIF3A (BioGRID) [PMID 22863883, 26344197]; EIF3B (BioGRID) [PMID 26344197, 35271311]; EIF3C (BioGRID) [PMID 33961781]; EIF3D (BioGRID) [PMID 26344197, 33961781]; EIF3E (IntAct/BioGRID) [PMID 22863883, 26344197, 28514442, 33961781]; EIF3F (IntAct/BioGRID) [PMID 26186194, 26344197, 28514442, 31527668, 33961781]; EIF3G (BioGRID) [PMID 26344197, 35271311]; EIF3H (IntAct/BioGRID) [PMID 26186194, 26344197, 28514442, 30021884, 33961781]; EIF3I (IntAct/BioGRID) [PMID 26186194, 28514442, 33961781, 35271311]; EIF3K (BioGRID) [PMID 26344197]; EIF3L (IntAct/BioGRID) [PMID 26344197, 28514442, 33961781]; EIF3M (IntAct/BioGRID) [PMID 26186194, 26344197, 28514442, 33961781, 35271311]; EIF5 (BioGRID) [PMID 35271311]; EMC9 (BioGRID) [PMID 35271311]; ENY2 (BioGRID) [PMID 35271311]; ESR2 (BioGRID) [PMID 29509190]; FZR1 (BioGRID) [PMID 33306668]; GSPT1 (BioGRID) [PMID 35271311]; H1-5 (IntAct/BioGRID) [PMID 30021884]; HDAC6 (BioGRID) [PMID 35676659]; HMGB2 (BioGRID) [PMID 35271311].
EIF3CL interacts with ICAM1 (BioGRID) [PMID 23463506]; IGSF8 (BioGRID) [PMID 23463506]; IMPDH2 (BioGRID) [PMID 34079125]; KIF14 (BioGRID) [PMID 31586073]; LRRK2 (IntAct) [PMID 31046837]; MAP1B (BioGRID) [PMID 35777956]; MCM2 (BioGRID) [PMID 25963833]; METAP2 (BioGRID) [PMID 35271311]; METTL14 (BioGRID) [PMID 36597993]; MIB1 (BioGRID) [PMID 31462741]; NCAPH (BioGRID) [PMID 35271311]; NR2C2 (BioGRID) [PMID 30463901]; NUDT21 (BioGRID) [PMID 22863883]; OCRL (IntAct/BioGRID) [PMID 27173435]; PDZD8 (BioGRID) [PMID 35271311]; PICK1 (IntAct) [PMID 31413325]; PRKN (BioGRID) [PMID 35256949]; RAB5A (IntAct/BioGRID) [PMID 31980649]; RAF1 (IntAct) [PMID 37045861]; RHOC (BioGRID) [PMID 31871319]; RPL23A (BioGRID) [PMID 22863883]; RPL35 (BioGRID) [PMID 22863883]; RPL4 (BioGRID) [PMID 35271311]; RPS11 (BioGRID) [PMID 22863883]; RPS12 (BioGRID) [PMID 22863883].
EIF3CL interacts with RPS18 (BioGRID) [PMID 22863883]; RPS2 (BioGRID) [PMID 22863883]; RPS20 (BioGRID) [PMID 22863883]; RPS23 (BioGRID) [PMID 22863883]; RPS24 (BioGRID) [PMID 22863883]; RPS26 (BioGRID) [PMID 22863883]; RPS27 (BioGRID) [PMID 22863883]; RPS3 (BioGRID) [PMID 22863883]; RPS3A (BioGRID) [PMID 22863883]; RPS4X (BioGRID) [PMID 22863883]; RPS5 (BioGRID) [PMID 22863883]; RPS6 (BioGRID) [PMID 22863883]; RPS6KA2 (BioGRID) [PMID 36736316]; SHLD2 (BioGRID) [PMID 30022168]; SND1 (BioGRID) [PMID 22863883]; STK4 (IntAct) [PMID 23386615]; TRIM33 (BioGRID) [PMID 36261009]; TRIM67 (BioGRID) [PMID 36215168]; UBE2M (BioGRID) [PMID 28581483]; UFL1 (BioGRID) [PMID 32807901]; VCP (BioGRID) [PMID 35562734].